# Smc5 (structural maintenance of chromosomes 5)

Organism: Mus musculus
Source: ChIP-Atlas target genes
Method: ChIP-seq peaks within 1 kb of the transcription start site, averaged over public experiments; at most 1,000 genes are listed

Genes ranked by mean peak score (58):
Hmgcs1, Srebf2, Fdft1, Sqle, Cyp51, Idi1, Lss, Hmgcr, Vmn2r112, Fdps, Msmo1, Asmt, Rps29, Tmed2, Insig1, Acat2, Hsd17b7, Rptor, Pank3, Stard4, Sc5d, Oasl1, Scd2, Spns1, Ubxn1,
Fitm2, Npm2, Naaa, Chmp6, Txnip, Mvd, Hdac10, Tmem250, Sgo1, Vmn2r4, Nsdhl, Cetn2, Mvk, Mmab, Leng8, Tmco6, Ndufs4, Rpl38, Or6b6, Rpl3, Atp6v1h, Unk, Gpn3, Fam216a, Snx17,
Eif2b4, Or2t26, Dhx16, Tmem267, Actr1b, Aacs, Get4, Ddx50
